# PMC3145766-pone.0022856.s007.xlsx-Down-reg-overrep-bp-BINGO-Unnamed 45

Organism: Homo sapiens
Source: Enrichr library Rummagene signatures
Set type: gene sets mined from supplementary tables of open-access papers
Resource: https://rummagene.com/

Labelled down (10):
- KLKB1 (kallikrein B1)
- PDE5A (phosphodiesterase 5A)
- TYRO3 (TYRO3 protein tyrosine kinase)
- LMNB1 (lamin B1)
- PRKCH (protein kinase C eta)
- NLN (neurolysin)
- DBI (diazepam binding inhibitor, acyl-CoA binding protein)
- PCLAF (PCNA clamp associated factor)
- PIAS2 (protein inhibitor of activated STAT 2)
- FHOD1 (formin homology 2 domain containing 1)

Study: PMC3145766
